vesicle membrane tethering activity
Saccharomyces cerevisiae S288C, Gene Ontology annotations

A membrane-membrane adaptor activity that provides the first point of contact and physically bridges the vesicle membrane and its target membrane prior to vesicle docking and fusion.

Identifier: GO:7770062
Synonyms: vesicle membrane tether activity; vesicle tethering activity
Parent terms: is a membrane-membrane adaptor activity
Aspect: molecular function
Evidence codes: IDA direct assay; IMP mutant phenotype

Genes annotated directly (1):
- ATG23 (Atg23p): enables, IMP (part of cytoplasm to vacuole targeting by the Cvt pathway) PMID:14504273; IDA (part of cytoplasm to vacuole targeting by the Cvt pathway) PMID:35867625
